Organism: Homo sapiens
Source: miEAA, miRPathDB GO Biological process mature

microRNAs (2):
hsa-miR-129-1-3p hsa-miR-129-2-3p

microRNA set: trans-synaptic signaling by trans-synaptic complex modulating synaptic transmission
